Organism: Macaca mulatta
Source: Gene Ontology annotations
Aspect: biological process
Evidence codes: IEA electronic annotation; ISS sequence or structural similarity

Genes annotated directly (3):
- ATP2B1 (ATPase plasma membrane Ca2+ transporting 1): involved in, IEA
- OPRM1 (opioid receptor mu 1): involved in, ISS
- SMAD3 (SMAD family member 3): involved in, IEA

Further genes annotated to more specific terms (1):
EPO

GO term: negative regulation of cytosolic calcium ion concentration
Any process that decreases the concentration of calcium ions in the cytosol.
Identifier: GO:0051481
Synonyms: cytosolic calcium ion concentration reduction; reduction of calcium ion concentration in cytosol; reduction of cytosolic calcium ion concentration
Parent terms: is a regulation of biological quality
Child terms with annotated genes: negative regulation of calcium ion transport into cytosol (1)
